Organism: Mus musculus (genes given as human orthologs)
Source: Harmonizome dataset Allen Brain Atlas Adult Mouse Brain Tissue Gene Expression Profiles
Set type: tissue
Association: gene-tissue associations by differential expression of gene across tissues
Measurement: gene expression by in situ hybridization

High expression (755):
LTF, C9orf152, MMRN1, PKD1L1, CPLANE1, SPINT1, AGA, AHCY, SLC29A3, KANSL1, COLEC11, N4BP2L1, ENTPD1, TUBAL3, PRRC2B, QRFP, DDX19B, POLDIP3, CHD1, P2RX2, KISS1R, SLC67A1, CAMSAP1, ALKBH8, ZSCAN10,
COQ4, SPINK5, DAAM1, EFNA2, DPP7, ZBTB5, KRT8, COG2, NOTUM, NR5A1, CCT6B, REV3L, RMI1, PRPSAP1, DIO2, EXOSC7, G6PC1, GOLGA5, UMOD, ITGB6, TMEM190, RECQL5, HNRNPD, SDSL, RFTN1,
ATG10, ADAMTS1, HNF4A, TMEM208, PCYOX1, ODAD4, NFKBID, TOMM20, TBL3, ZNF346, SAMSN1, MFAP2, PCDHB2, TAF12, ESYT3, IFNE, DCXR, OR56A4, USP11, SSH3, SULT1B1, DAXX, GSTP1, TEAD2, MLANA,
ADAM28, ZHX1, CXCL10, TMEM248, ZNF267, CCDC78, NSUN2, ATP13A4, ABCB4, PKHD1, RPN2, GRHL2, NXPE2, STAG3, MORN1, VIP, TARS1, VPS11, ALPG, CCDC178, CAV3, KAZN, ZAN, FBXL20, IGBP1,
MRPS24, PUSL1, GALNT1, SZRD1, CNOT10, MEIG1, SLC5A2, GTF2H1, INTS9, TMEM128, NOL3, IGFBP1, HYCC1, IFITM3, MANSC1, JMJD8, FEZF1, TMT1A, NUP58, CTDSPL2, BRWD1, GPR17, NAPRT, UGT2B10, DES,
CLN3, TMPRSS11A, P3H3, PCTP, IFNAR1, GPR149, EIF3H, OXNAD1, C1GALT1, RBBP8, VTI1B, BSPRY, METTL22, ATOH1, CCNJ, VCPKMT, FAIM, SLC22A24, LGALS2, PRKD3, CPSF4, FBXO10, PLSCR1, ARL5B, RETN,
TPP2, ARR3, MGAM, SET, TFCP2, CMTR1, MTIF2, IRF1, AVP, GLOD5, BBOX1, CCN4, NUP88, NAB2, CHRM5, HPDL, ITIH1, BRD3, IMMP2L, DDX39B, CLNK, GABRP, SLAMF1, CATSPER3, HEATR1,
ADCYAP1, NGB, LY86, ZNF8, AMHR2, SASS6, TSPAN10, CFAP77, RIPPLY3, WDHD1, SEMA4F, ACP2, ERP29, AADAC, POLE3, FBXO21, COQ8B, SELL, FAIM2, DPH6, FTCD, POU2F2, TBC1D10C, RALB, LRRC45,
CAAP1, CEBPA, NTPCR, NT5DC1, ZNF598, SSH1, DOP1A, IL4, CHIA, CLDN22, HEMGN, ISCA1, IKZF1, VPS13C, PAK1IP1, HSD17B13, URB1, SMIM3, ELF1, SLC5A11, RTL3, HAP1, MYD88, CD320, ONECUT1,
PCSK1, KLF4, CASTOR1, TMT1B, THAP7, CENPM, GPS1, BLCAP, CYP1A1, IFIT1B, MRPL32, STARD3NL, TMBIM6, KMT5C, GNAI2, IL27RA, NEO1, CLRN3, DISP3, BCL2L14, LYSET, VANGL2, USB1, EMC8, CYP26A1,
MKNK1, REXO2, DGKG, CSN2, AMACR, PRKCSH, ISLR, CUL7, HOOK3, MED7, CYP2F1, ZC2HC1B, RPF2, MOGAT2, MST1, MBL2, IGF2BP1, ORMDL3, ALPK3, CSTF2, SND1, C14orf119, BTG3, SULT1C3, RRS1,
ITIH3, RPS15, NXF1, CDX1, ASCL2, TXNDC5, PLAUR, FOXB1, EGFL7, KATNA1, PECR, MPO, CDHR2, MAJIN, CELSR3, MAPKAP1, ALDOC, DPPA4, CSPG5, MAIP1, CD8B, ABCC9, RPL3L, CAMP, DYNC2LI1,
ANXA13, RLBP1, JAM2, RPL10, BBS10, SLPI, CDH4, BCL2L10, SMC5, RNF25, FBP1, TNPO1, FAM53A, GOLPH3L, ERP44, HAL, ACSM4, LAD1, DEGS2, DNAAF5, CD5, SIGIRR, ANXA1, SMTN, RCAN1,
RNF186, CCIN, ZNF112, RBBP6, CEP120, GRAMD1A, MTARC1, NR1D1, EARS2, SGPP1, NDN, SDHA, DERL3, KPRP, IDO2, TMEM186, ARL2BP, SMPD2, AKR1B10, FKBP6, TMED4, COL9A2, DNASE2, BTF3L4, H2AZ2,
ZDHHC20, MASP2, HSD3B1, RNASE2, TUBG2, SCARA5, CTSS, GPAT3, TLR6, TM9SF1, LMBR1, RARS1, MYOZ1, PEX3, DTX2, RRP12, ANKMY2, MATCAP2, TOP3A, CFD, GET1, UBE2Q2, ADAMTS18, RABL3, USP1,
NLRP5, PARP8, RNF139, AGPAT5, CRYGS, PRPF3, ANPEP, RIOX2, CD86, TMEM9, CDK5RAP3, ACVR2B, S100PBP, AP4M1, DYNC2H1, CYB5D1, TRMT11, SLC5A12, SLC25A38, POMC, MMP7, F2, MLC1, LRR1, NLRC3,
C4orf33, TTLL12, DAPK2, GTF3C2, CDK20, WDR72, DRC10, HTR3B, GNAS, SOD3, MAGEB16, SLC4A1, GNB2, GNPAT, ANAPC5, OTP, PHKB, NRSN2, CHSY1, SLC26A8, PLSCR3, BMP15, RPP21, DEPTOR, GPR85,
DERA, SLC15A2, TTC24, TEX28, MTTP, HOOK2, CYB561D2, CST11, TSLIG3B, ZCCHC18, SNRNP70, TRA2B, PLPP2, SYPL2, ZMYND15, TBC1D32, GPR132, LRRC40, NIT2, ALDH16A1, LANCL1, ASL, SLC35F6, SCAMP4, TMEFF1,
UCK2, SHQ1, SPATS2, LCN2, ARRDC1, EFHD1, MTMR10, LEO1, CLCA2, PARP10, UFSP1, RPS21, CBX5, EIF3M, E2F1, PARP9, RDH12, DHCR7, PRG3, RPS25, RNPC3, KCNK2, CACNA2D1, SLC51A, ADGRG6,
VAX1, SYNGR3, ZBP1, DDX39A, REG1A, TCEA3, KRT7, SPCS2, C17orf58, BTBD16, ACOXL, VKORC1L1, SENP7, RPS7, RAB27A, EXOC6, PPP1R14C, MAGED1, AFF4, MRPS23, MYL12B, HBS1L, NAA30, DNAJC11, SFPQ,
FBP2, CTSK, KMO, COL4A3, BRINP3, HOXA10, PANX3, ANAPC4, MTHFR, OXT, B4GALT4, CPA1, ZSCAN20, PPP1R26, NOG, BHLHA15, IFRD2, PSMB8, CIMIP6, MUC15, GOLT1A, XPC, DDX55, PCSK1N, YIPF6,
REC8, WDR54, SLC33A2, SLC37A1, SSR1, UBE2T, MAGEL2, NSMCE1, TMEM106C, SFXN2, LRRC42, ASB9, SEC61A2, PFKL, RPL11, VWC2, NSUN4, DPH7, HCRT, ART4, FRMPD2, MARCO, SLC43A1, MEPCE, MGAT1,
PEG10, NR2C1, TRAPPC14, IFI44L, CFAP418, MYPN, CDKN2C, EMC3, ARL6, MUC13, STK4, LY96, ACTBL2, RANGAP1, DPP6, TMPRSS11D, CINP, NLRX1, SPINT2, AIMP2, WDR55, KLHL15, GEMIN4, KRCC1, FGFR3,
CNOT6L, CEP63, HOXD10, RBFOX1, SLC5A3, NIPSNAP3A, YIPF5, PRSS50, NEURL2, PHC3, TERF1, KRTCAP2, ZNF691, SAV1, ARVCF, SLC16A10, INO80, KHDRBS2, TRIL, LRIG1, ZNF658, CIRBP, MBOAT7, RIPK3, KIF15,
CFAP45, CNIH2, PADI6, PDIA5, FAM78A, ULK3, BARX2, SDCBP2, WSB1, SPTSSB, DONSON, GTPBP10, SSR4, NMUR2, LRRC10, CRABP1, NEIL2, PABPN1, GPC2, ESR1, CNN2, RBMX2, KLHL36, FASTKD4, PLIN5,
TBXT, NCK2, CYBB, MESD, TXNIP, TRDN, MFSD2A, TSLIG2, H2BC10, LIN28B, ACO1, ERN1, DPF2, DDX5, VMA22, HYAL1, TMEM161B, MPL, MED8, NUF2, SPMAP2, CD300LD, PDIK1L, RCBTB2, MMP9,
CIAO3, GCNT1, DPYD, TSLP, ARG1, GTF2H2, MAP3K19, PABPC4, CTTNBP2NL, ZNF565, ZSWIM3, LAIR1, EDA2R, KLF15, TNPO3, ITGA10, CHAF1A, NMRK1, SLC47A1, FMO1, MYCBP2, METTL8, LGALS8, CCL22, TIPIN,
RNF40, GDPGP1, AMIGO2, COX7A2, FGG, MACROH2A2, GUCD1, SPZ1, MYBBP1A, ALKBH3, GTF3C5, STEAP3, RXFP3, FOXL1, ARHGAP4, TMEM150B, HSD3B7, BMP2, LYRM2, SLIT2, LOC728392, CENPN, HERC1, SMTNL2, SEMA5A,
ASPN, ARHGAP36, JADE1, FBXO6, RHBDD2, ACCS, MRPS31, SYT10, TCL1A, PAK3, OLIG1, GPR50, HSPG2, TREM2, LGALS12, VGF, PCDHB14, FSCN3, TAPBPL, SGCE, TMEM219, TNFRSF11B, TMEM183A, ATXN7L3B, PLA2G10,
ETV4, BRD1, TMEM53, MKLN1, MEFV, RAB8B, GCA, TMEM209, BORCS7, FGL1, C12orf56, RNF180, TCEA2, SKIDA1, NOP56, UBE3A, CFAP161, SHTN1, ENOX1, C17orf67, SASH3, WDR46, KCNV2, ZBTB24, PEBP4,
ETS2, TAF1D, UTF1, SERPINA1, TOM1

Low expression (818):
ZNF212, GLT1D1, TG, CLEC4D, APOL2, WDR17, MED26, RABEP1, NDC80, MYO1E, OTOP2, KPNA2, HDAC9, TCEAL5, RAPGEF2, GPR158, PEX11G, FIZ1, CYP2S1, BTBD8, ST6GALNAC2, MAPK13, YAE1, WRN, DIXDC1,
ACOT4, DHX38, EEF1AKMT1, GNAL, LSM14B, TMEM216, ARHGAP10, DCAF5, COQ3, RB1CC1, ZC3HAV1L, CNEP1R1, RPS6KA3, PIH1D1, COQ8A, ARPP19, EGLN3, TIMM10, TTC9, BMS1, FUT9, TAF1B, TRIM23, BLM, XTBD1,
TBX20, EDEM3, PPP1R3D, ARHGEF19, TRAK1, BUD13, MLLT6, KCND1, FUT2, SLC35C1, VAX2, NOTCH1, COLGALT2, MAP1LC3A, LAMA5, MAP3K13, RGS7BP, PTK7, JAK1, IPO11, PI15, COQ10A, UBE2Q1, LATS2, TBC1D31,
HTR2B, PTPRE, TLK1, F7, SCUBE2, ZZZ3, KRT16, SELENOI, HILPDA, STBD1, SEC23A, LMAN2, IGFN1, LRRTM3, COIL, SMC1A, PTCHD4, CASP14, PRDM2, PLEKHG1, HEXA, ANXA11, GLT8D2, ZKSCAN3, NPLOC4,
NUDT19, WARS1, ACKR5, EAF1, KIAA0825, BDP1, NABP1, C18orf32, YTHDF1, CSNK1G3, ASAP1, NLN, PAQR9, CAP2, NYAP2, RHOBTB1, KLHDC7A, PRSS36, SF3B4, TFIP11, CCDC43, PGS1, BAG5, PKD1L3, KLHL38,
KRT76, MRE11, KHDC4, IBSP, FMO3, C6orf47, CAPN1, VAV2, RPS19BP1, PLAA, ZNF296, NAALADL2, LGI2, OGDHL, PRDM5, SCUBE1, PRAM1, MEX3C, VEGFC, CLDN14, OR51A7, BLOC1S4, TRADD, IKBKG, ACSL4,
COG6, NTN1, KYAT3, LOC101928220, NCAPD3, PLGRKT, CDC42BPB, IFNGR2, KSR1, FBXW7, ACTR6, HECTD1, EGR2, CDK16, GSAP, RTF2, MARK1, C11orf87, ZC3H7B, PYGO2, CCDC85B, TMEM165, SOAT1, PRPF40B, KHDRBS3,
ARHGEF37, PRORP, ATP6AP2, REEP1, ROR1, AP1G2, MMP10, PCDHB8, FBXO33, IL12A, FAM107B, RBAK, NAPG, PAK5, POLG, TRIM6, MOB4, ATP6V1G1, PITRM1, SMIM7, ORC2, OSBP, TBX4, MAPK14, PRRG1,
PPARGC1B, LIPE, KRT77, PAX5, YIF1B, INTS15, TRIM14, NPEPL1, ZBTB17, PTCD3, KCNMA1, COL4A6, SYT7, PKNOX2, RBKS, ADRA1D, PPP4R2, HOXD1, MSRB3, TNK2, LRP4, MYOG, ATG16L1, CBX6, CHRNA5,
TP53INP2, TRNAU1AP, DSTYK, PACRG, IGF1R, MFAP3L, CCNI, ATP5MJ, ENO1, DHX29, ACVR1, RAB11FIP5, CLIC3, POLR2J, COX14, SCIN, SLC37A4, CCSER2, ATG12, SGF29, SPICE1, CTNNA2, TTC39B, MMP24, TRIM33,
AKAP6, NFIC, HDX, HAPLN1, IRAG2, ZDHHC16, TATDN3, FAM170A, SLC37A2, RAB3IP, RAI1, CETN1, EHBP1, OR7C2, ABHD17A, EIF3J, EPHX4, EHD3, INSC, INPP5D, MGAT3, CCDC174, RMDN3, MICAL2, SH2D4A,
SLCO5A1, PTPN4, LOC100132146, BOLA1, ZFTA, ARL4D, ATP2C1, MRPL49, SPEG, TRAF3, FGF21, SLC3A2, KIF27, ANKS1A, CTR9, EXOC2, BABAM1, CHST14, NSMF, COPS9, EIF4B, SPRED2, LARP4, CXCR5, SMOC2,
HOXA6, LTB, ACBD7, OR11A1, JRKL, PEDS1, KLK14, ARHGEF11, C15orf61, ST3GAL5, HECA, IPO7, SSTR3, VGLL3, BNIP1, PLPBP, GCNT3, PPP1R2, ARB2A, PLAU, SLC25A53, FYTTD1, LYPLA2, TOMM40L, PRR32,
ASXL1, CLMP, BIRC7, SGPL1, ZFP62, RRAS, SEC14L3, PRR16, PCCB, TRPC3, KDM3B, PRRT3, KIAA1217, STX8, ATXN7L3, NCBP1, PEBP1, DDX28, CASC3, BTBD10, UBXN1, ORC1, NME4, SLC24A4, DPH1,
TMBIM4, COMMD9, EIF5B, FBXO34, ATP5MC1, ACER2, SCN3A, MED24, MISO1, WDR70, ZBTB41, RARB, GPR151, ATP6V1G2, ROBO3, DDA1, WTAP, PAN2, EPC1, LARP6, FLVCR1, HSD17B1, CACNB4, NKIRAS1, ATP13A1,
BCL2L15, CCDC66, YBX2, KCNJ11, PAIP1, UEVLD, CERK, SLC2A8, UBE2G1, PDGFB, RNF166, ILRUN, ABCG1, MIX23, ELK3, MZB1, SPSB2, CLTC, GAPDH, FOXK1, CPEB3, ATP5MG, ARL14EP, PARP1, PSME4,
ZBTB10, PPP3CC, STK39, DIAPH1, MNAT1, PSPN, SCRT1, TRIM35, PRKAG1, ANKLE2, EFR3A, CLTRN, ITGA7, RDH11, PTRH1, DOT1L, STYK1, TIGAR, PDCD10, NEUROD6, BCOR, CALN1, CYP2U1, H3C8, LRP12,
ATXN3, ZNF174, THEM6, DHPS, EN1, RAPGEF5, CERS1, ANKRD26, VRTN, PDRG1, SCN4B, MCCC1, NDUFV1, EMC7, CRB2, TTC28, FGD3, NUP62, SPG11, MRS2, PNPT1, ITGA5, SUGT1, ODR4, JMJD6,
KLF8, ZFC3H1, IMPA1, ADRA2C, UBXN7, EVI5, CACNG7, WNK2, BICD1, FLT4, OLA1, EIF4E2, RSPO4, PLS1, TRNP1, CXXC5, H1-0, KBTBD7, MYBPHL, ABT1, RWDD1, VCPIP1, MKKS, WDTC1, PPM1J,
PRPF39, LPCAT4, SNF8, INPP5J, ARMC6, VTI1A, FNDC4, GLS2, DTD2, MON1A, MSL2, ZDHHC14, LBR, SCN8A, COL5A1, DDX56, PSMD13, PURB, GNB5, DCAF6, CYB5R1, KLHL12, SKP2, MSANTD4, MYDGF,
SLC5A6, CWF19L2, PURG, RASSF5, SNX17, TMEM151B, KCNC3, CRISPLD1, AGTPBP1, PDS5A, ZNF18, KRT32, FUT1, TEN1, LIAT1, RUMY1, ABCA7, POU3F4, ACAT2, EXOC3L1, TSC22D2, TFDP2, RRAS2, TWIST1, MRPS18A,
NR6A1, SLC41A1, CFAP221, CYTH3, LMBRD2, UPK1A, EIF2S3, ESPNL, H4C16, WDFY2, NUP85, AFAP1, SYNDIG1L, PANX2, WDR89, DHX37, EBAG9, SF3B5, TMEM69, CDK6, RNF34, RGS6, RAB4A, NRIP3, ZSCAN30,
DOCK5, TFF1, ECHDC2, THNSL1, NPR1, PTPRC, NDRG4, SLC34A3, BMP5, ROBO2, SAFB2, ANKRD34C, CTNND2, TRIM37, ZFP37, PPIL4, CASP8AP2, CCDC177, EIF5A2, TPI1, GPR155, PRKD2, CNOT11, ORC4, RAPGEF6,
SUN2, MIEF1, UBE2D1, CEP152, GALNT9, TPR, RIGI, C8A, FRMPD4, CCR6, ARSJ, MPV17, NPAS3, DDX1, SIN3A, RBM41, GRB14, PTPN21, SOCS2, SLC25A13, CPXCR1, UIMC1, RHOA, AMPH, ZNF266,
TMEM98, RAB11FIP4, MAPK8, ZZEF1, PARP2, ING3, DMGDH, SEC14L1, RTP2, NCEH1, SNX32, CSNK2A2, PYGO1, SPTAN1, GEMIN6, SACK1D, METAP1, RNF224, EIF2A, FAM131B, GPD1, TUFM, LDAH, BNC2, LATS1,
PPM1B, FMR1, CEP57, WDR7, GID8, NSMCE2, GPKOW, OGFOD2, DFFB, ATP1A1, MPC1, IKZF2, DDX25, TMEM238, IL17A, GRIN1, ELOA, TTC19, BACH2, ZFP91, KRTAP15-1, FSAF1, PREB, CDC42BPG, ARHGAP39,
OCIAD1, SPACA1, SAG, C1orf216, MGAT5, ZFAT, PCDHGA3, ZNF778, MITD1, JDP2, OXR1, PMPCA, TPRG1, YPEL4, PLEKHA5, LAMTOR1, CRTAM, OTOP3, NDP, SSTR5, NUDT12, EID2, PATJ, NR1H2, KRT222,
GRAMD2A, DAZAP2, POLR1B, GOT2, TEP1, OR8D4, PFN1, LOC728763, CDK11A, CCDC186, STAR, ZNF787, SCAI, RECQL, NT5C1A, DHX36, RMP64, GML, ADGRL1, HOXB9, MTMR1, NDUFAB1, CD55, DHRS4, FBXO42,
FGFBP3, MIPOL1, B4GALNT3, FBXO27, MAN1C1, ABO, TDO2, RNF146, LRBA, FAM120A, NDUFB2, STK35, PATE2, NDUFB6, TSC1, SFMBT2, PPM1K, ATP11C, TTC23, WASF3, CCDC102A, RIOX1, ENY2, SMC2, ASAH2,
FN3K, TRIM9, IFFO1, AKR1E2, NPNT, SLC7A8, MTCH2, RHOT1, DEXI, PDHX, NPHS1, EPHA3, ATP12A, ADCY9, IFNGR1, MICU1, PHF7, MECR, TMEM243, GSPT1, PDAP1, KPNB1, SLC75A1, ANKZF1, HIRA,
ASB13, PTHLH, TTBK2, VIRMA, IFT57, PIGK, LYZL4, C8B, PGAP6, MYO18A, DPP9, ST13, NELL1, NAALAD2, FKBP8, ANG, SLC45A1, ZNF592, EPHB4, SGMS2, BOD1L1, TRAPPC8, WDR75, DCHS1, ASCC1,
KRT12, TERF2, WNT11, SKIC2, RNF216, PPFIBP2, SMARCC1, FNDC5, FEN1, CHMP2B, UBALD2, SLC4A7, DPM2, ISCA2, RASA2, CDK14, OR7A17, KIF6, CPLX3, SEC23IP, APBB2, RUVBL1, CROT, LPCAT2, COL12A1,
CCNE1, ATP5F1D, BARX1, PGBD1, KCNJ14, PCDHB11, OSBPL8, NIT1, VIPAS39, SELE, GPR39, DDX18, KRT36, GRAMD1B, SLC25A26, NEUROG2, NDUFA10, POLDIP2

Set: intermediate stratum of TSPaA
